Organism: Homo sapiens
Source: DSigDB
Evidence: ChEMBL activity

Targets (4):
- GSK3B (glycogen synthase kinase 3 beta)
- GLI1 (GLI family zinc finger 1)
- UBA2 (ubiquitin like modifier activating enzyme 2): IC50 13160.0 nM; IC50 9240.0 nM
- SAE1 (SUMO1 activating enzyme subunit 1): IC50 13160.0 nM; IC50 9240.0 nM

Compound: betulinic acid
